Organism: Homo sapiens
Source: miEAA, miRBase Seed family mature

microRNAs (1):
hsa-miR-523-3p

microRNA set: AACGCGC
